# autosomal recessive progressive external ophthalmoplegia with mitochondrial DNA deletions 2

Organism: Xenopus tropicalis
Source: Alliance of Genome Resources disease annotations
Evidence codes: IEA electronic annotation

A chronic progressive external ophthalmoplegia characterized by adult onset of progressive external ophthalmoplegia, exercise intolerance, muscle weakness, and signs and symptoms of spinocerebellar ataxia that has material basis in homozygous or compound heterozygous mutation in the RNASEH1 gene on chromosome 2p25.3.

Associated genes (1):
- rnaseh1 (ribonuclease H1): implicated via orthology, IEA based on RNASEH1 (Hsa)

Identifier: DOID:0111515
Synonyms: adult-onset chronic progressive external ophthalmoplegia with mitochondrial myopathy; adult-onset CPEO with mitochondrial myopathy; autosomal recessive progressive external ophthalmoplegia 2; PEOB2; RNASEH1-RELATED CONDITION
Parent terms: is a Progressive External Ophthalmoplegia with Mitochondrial DNA Deletions, Autosomal Recessive
